GO term: gluconeogenesis
Species: Mus musculus
Database: Gene Ontology annotations
Description: The formation of glucose from noncarbohydrate precursors, such as pyruvate, amino acids and glycerol.
Identifier: GO:0006094
Synonyms: glucose biosynthesis; glucose biosynthetic process
Parent terms: is a glucose metabolic process; is a hexose biosynthetic process
Aspect: biological process
Evidence codes: IBA biological aspect of ancestor; IDA direct assay; IEA electronic annotation; IGI genetic interaction; IMP mutant phenotype; ISO sequence orthology; ISS sequence or structural similarity; NAS non-traceable author statement; TAS traceable author statement

Genes annotated directly (41):
- Pgk2 (phosphoglycerate kinase 2): involved in, IBA
- Gpi1 (glucose-6-phosphate isomerase 1): involved in, IDA PMID:31891762; IEA; IBA
- Gpd2 (glycerol phosphate dehydrogenase 2, mitochondrial): acts upstream of or within, IMP PMID:12093800
- Slc25a11 (solute carrier family 25 (mitochondrial carrier oxoglutarate carrier), member 11): involved in, IMP PMID:35507647; ISO PMID:4687397
- Slc25a10 (solute carrier family 25 (mitochondrial carrier, dicarboxylate transporter), member 10): involved in, ISO PMID:9733776
- G6pc2 (glucose-6-phosphatase, catalytic, 2): involved in, IBA; IEA
- Crtc2 (CREB regulated transcription coactivator 2): involved in, IDA PMID:16148943
- Slc37a4 (solute carrier family 37 (glucose-6-phosphate transporter), member 4): involved in, IDA PMID:28973635
- Eno1 (enolase 1, alpha non-neuron): involved in, IMP PMID:30679508
- Pfkfb1 (6-phosphofructo-2-kinase/fructose-2,6-biphosphatase 1): involved in, NAS PMID:15581487
- Ca5a (carbonic anhydrase 5A): acts upstream of or within, TAS PMID:7929150
- Pck2 (phosphoenolpyruvate carboxykinase 2 (mitochondrial)): involved in, IGI with Pck1 PMID:23466304; IEA; IBA; ISO; 1 more
- G6pc1 (glucose-6-phosphatase catalytic subunit 1): involved in, IMP PMID:33359667; IBA; IEA; ISO
- Ppargc1a (peroxisome proliferative activated receptor, gamma, coactivator 1 alpha): involved in, IDA PMID:15716268; IEA; ISO
- Mdh1 (malate dehydrogenase 1, NAD (soluble)): involved in, TAS PMID:26315887
- Rbp4 (retinol binding protein 4, plasma): involved in, IMP PMID:16034410; IEA; ISO
- Gm10768 (predicted gene 10768): acts upstream of or within positive effect, IDA PMID:29363576
- Pck1 (phosphoenolpyruvate carboxykinase 1, cytosolic): acts upstream of or within, IDA PMID:11916968 | involved in, IMP PMID:10938127; IMP PMID:15347677; IDA PMID:19643083; IMP PMID:29230018; 4 more
- Aldoc (aldolase C, fructose-bisphosphate): involved in, IDA PMID:24958256
- Pfkfb4 (6-phosphofructo-2-kinase/fructose-2,6-biphosphatase 4): involved in, NAS PMID:15581487
- Tpi1 (triosephosphate isomerase 1): involved in, IDA PMID:31891762; IBA; IEA
- Pgk1 (phosphoglycerate kinase 1): involved in, IGI with Hif1a PMID:19643083; IBA
- Got1 (glutamic-oxaloacetic transaminase 1, soluble): involved in, IDA PMID:17545671; ISO PMID:3182750
- Gpt2 (glutamic pyruvate transaminase (alanine aminotransferase) 2): involved in, ISO
- Cry1 (cryptochrome circadian regulator 1): involved in, IMP PMID:20852621
- Atf4 (activating transcription factor 4): acts upstream of or within, IDA PMID:11916968
- Pgam2 (phosphoglycerate mutase 2): involved in, ISO; IEA
- G6pc3 (glucose 6 phosphatase, catalytic, 3): involved in, IDA PMID:15661744; IBA; IEA; ISO
- Pfkfb2 (6-phosphofructo-2-kinase/fructose-2,6-biphosphatase 2): involved in, NAS PMID:15581487
- Slc25a13 (solute carrier family 25 (mitochondrial carrier, adenine nucleotide translocator), member 13): involved in, IMP PMID:14701727
- Pgam1 (phosphoglycerate mutase 1): involved in, IDA PMID:24958256
- Atf3 (activating transcription factor 3): acts upstream of or within, IDA PMID:11916968
- Gpd1 (glycerol-3-phosphate dehydrogenase 1 (soluble)): acts upstream of or within, IMP PMID:12093800
- Slc39a14 (solute carrier family 39 (zinc transporter), member 14): acts upstream of, IMP PMID:21445361
- Fbp1 (fructose bisphosphatase 1): involved in, IMP PMID:30150719; ISS; IBA; IEA; 1 more
- Eno2 (enolase 2, gamma neuronal): involved in, ISO; IEA
- Fbp2 (fructose bisphosphatase 2): involved in, IBA; IEA; ISO
- Mdh2 (malate dehydrogenase 2, NAD (mitochondrial)): involved in, IDA PMID:12581790
- Pcx (pyruvate carboxylase): involved in, IMP PMID:10938127; IMP PMID:23423574; IMP PMID:31006591; IEA; 2 more
- Gapdh (glyceraldehyde-3-phosphate dehydrogenase): involved in, IDA PMID:28258188; IEA
- Per2 (period circadian clock 2): involved in, IMP PMID:22504074

Genes annotated directly: acts upstream of or within, ISO (6):
Sirt1, Sirt6, Ep300, Kat2a, Akt1, Foxo1

Genes annotated directly: involved in, IEA (4):
Gapdhrt2, Gapdhrt, Sds, Aldob

Complexes and other annotated entities (4):
- 6-phosphofructo-2-kinase/fructose-2,6-biphosphatase 1 complex: involved in, NAS PMID:15581487
- 6-phosphofructo-2-kinase/fructose-2,6-biphosphatase 3 complex: involved in, NAS PMID:15581487
- 6-phosphofructo-2-kinase/fructose-2,6-biphosphatase 2 complex: involved in, NAS PMID:15581487
- 6-phosphofructo-2-kinase/fructose-2,6-biphosphatase 4 complex: involved in, NAS PMID:15581487
